maintenance of centrosome location
Caenorhabditis elegans, Gene Ontology annotations

Any process in which a centrosome is maintained in a specific location within a cell and prevented from moving elsewhere.

Identifier: GO:0051661
Parent terms: is a centrosome localization; is a maintenance of organelle location
Aspect: biological process
Evidence codes: IBA biological aspect of ancestor; IGI genetic interaction; IMP mutant phenotype

Genes annotated directly (8):
- atx-2 (Ataxin-2 homolog;Sm domain-containing protein): involved in, IGI with tbg-1 PMID:27689799; IGI with klp-7 PMID:27689799; IMP PMID:27689799
- C54G6.2 (C-CAP/cofactor C-like domain-containing protein;TBCC domain-containing protein 1): involved in, IBA
- dhc-1 (Dynein heavy chain, cytoplasmic): involved in, IMP PMID:20599902
- klp-7 (Kinesin-like protein): involved in, IGI with UniProtKB:G5ED29 PMID:27689799
- lis-1 (Lissencephaly-1 homolog): involved in, IMP PMID:20599902; IBA
- math-33 (Ubiquitin carboxyl-terminal hydrolase 7): involved in, IGI with pam-1 (occurs in P0) PMID:23209443; IMP PMID:23209443
- pam-1 (Puromycin-sensitive aminopeptidase): involved in, IMP (occurs in P0) PMID:17021038; IMP PMID:20599902; IGI with math-33 (occurs in P0) PMID:23209443
- tbg-1 (Tubulin gamma chain): involved in, IGI with UniProtKB:G5ED29 PMID:27689799
